# Human papillomavirus type 137 regulatory protein (gene: E2)

Organism: Homo sapiens
Source: Enrichr library Virus-Host PPI P-HIPSTer 2020
Set type: human proteins that interact, or are predicted to interact, with a virus or viral protein
Resource: http://phipster.org/

Genes (21):
STAT1 ATM PFAS YWHAH STAT3 ARHGEF4 HSP90AA1 CD8A LRRK2 VCAM1 SRC YWHAB YWHAQ SFN CTNNB1 FN1 BRD4 YWHAG GRB2 YWHAZ YWHAE
